# HCA2 (AT5G62940) (part 3 of 6)

Organism: Arabidopsis thaliana
Source: AGRIS AtRegNet

DAP-seq targets, PMID 27203113, continued:
MAPKKK9, EDA24, AT2G28360, AT5G23900, MIR161, AT3G17490, AT1G33260, AT3G59800, AT1G52060, AT2G45161, AT5G19100, CRC, AT2G27935, ANAC026, MUR1, AT3G33005, TIC55-II, AT5G59830, AT5G66440, B73, AT3G10750, AT5G26673, AT1G48150, HCS2, ABCG30,
AT1G53023, AT5G49250, AT4G39840, AT5G20810, AT5G02050, AT1G27100, UNE2, MIA40, AT1G60820, NIP4;1, RECA3, AT1G80450, AT3G04330, TBL34, AT3G17270, AT3G08680, RSL2, AT2G11010, MYB64, AT2G07740, AT1G06880, AT5G44630, AT1G34200, AT2G32850, scpl35,
AT4G07666, ATG6, AT4G14320, AT2G30362, AT4G31290, AT3G27150, AT1G43770, PRR1, TRE1, AT2G22070, AXS2, AT3G45638, AT1G31370, AT2G12490, HSP70, AT4G13442, ABCI9, ENODL4, LCBK2, PLL1, ABCB27, FAB1A, FANCM, AT1G36230, AT3G56280,
CYSC1, AT2G04750, AT3G19460, AT1G16500, CRF12, ALN, AT4G08275, AT1G50670, AT4G16230, AT2G16140, PYR1, CML11, OEP80, AT3G50580, AT3G50230, AT5G28470, BGLU7, AT4G39750, AT4G21260, AT1G75880, AT4G09150, RVE2, AT4G32970, PAL4, AT1G76940,
SRT1, AT1G57780, LCR59, IQD5, AT3G05170, AT5G11340, SHH2, AT2G39130, AT3G22415, AT1G52320, PMT5, AT2G12083, SWC2, CYP78A9, HAM4, AT5G59760, AT5G14920, AT3G22620, AT2G18480, RPT6A, EMB2795, AT4G08035, AT3G15935, AT5G40620, AT1G31720,
AT5G36270, AT2G11983, AT1G36070, AT5G22990, AT5G50100, AT5G14580, AT2G15700, AT4G08263, MYB39, AT1G35510, AT3G58600, AT5G52010, CYP714A2, ATK3, AT1G34904, FUG1, AT5G18490, AT3G02010, AT5G01740, AT2G30984, AT5G57126, CPK21, AT2G46455, GDU1, AT2G10450,
UBP5, AT2G26470, TPPG, AT2G22590, WNK7, AT5G36080, AT5G47380, AT1G65920, AT2G19440, SPCH, IQD1, AT3G59340, RID3, ATZW10, AT4G03565, AT3G13990, AT1G50980, AT5G24316, AT5G56240, AT3G17380, AT5G59470, AT1G29010, AT3G27090, AT4G33230, IP5PII,
YUC10, AT4G00840, AT2G07580, AT3G42850, TPS7, AT2G27570, AT1G60320, AT4G12840, GLYI4, AT5G37875, AGL17, MAX2, CYP702A3, AT1G70770, AT1G11210, NDL2, RUS6, GTA2, EMB2761, AT4G26830, SAG20, AT4G34180, AT1G52630, AT3G51090, CIPK1,
OPT9, AT4G12005, AT3G02250, AT1G01390, AT5G35475, AT5G18250, AGL92, AT1G28120, AT5G01140, RTL3, AT3G30110, AIL7, AT1G18770, AT3G24600, AT4G22290, AT3G30510, EXPB3, AT5G28970, GLK2, AT2G40310, AT3G29187, CYP722A1, AT5G17560, AT3G60490, MLO1,
AT1G60590, AT5G41110, AT4G38660, AT3G10880, AT1G58040, AT2G35130, AT1G14518, SBT4.13, GulLO6, AT2G13500, AT2G21300, AT2G01970, AT1G26762, AT5G05960, AT5G44270, AT4G16770, AT1G77500, KPL, LBD7, PIN4, TRZ4, CM1, AT5G07360, PUM2, AT2G03300,
AT2G19010, MKK7, AT5G54865, AT1G30845, AT3G49610, AT5G01860, AGL24, VPS60.1, HB-7, AT4G13960, OWL1, AT1G27921, BAG5, TH8, AT1G35513, AT5G27900, AT2G29250, AXS1, AT1G66360, CNBT1, AT1G53265, SRF2, AT3G26010, AT4G18900, AT3G52561,
AT1G30814, AT5G53680, SNC4, RIP4, AT2G41730, AT1G52600, AT2G23870, LINC2, AT1G02750, AT4G32175, AT3G07090, AT2G06090, AT3G42837, AT4G27450, AT5G37740, IMB1, AT5G52160, RALFL26, AT4G03950, CYP718, AT1G27210, FTSH1, AT1G26970, AT4G11160, MYB101,
ARF4, AT2G10020, AT4G02090, AT4G36590, AT3G25570, AT5G59390, AT3G18535, AT5G20670, ARI15, AT5G25050, AT1G56400, AT1G67792, AT3G60580, AT5G45350, CDPK1, AT2G40710, AT4G27890, FZR2, AT2G30830, AMT1;3, UMAMIT32, AT2G42360, TRN2, GTB1, PUP5,
LBD35, AT1G70470, AT2G26455, AT3G55550, AT1G49850, AT3G60340, AT4G09587, PHB, AT2G34100, CYCD1;1, AT1G21490, AT5G28860, AT1G79720, RGA1, AT4G35210, AT5G18500, IND, AT5G57625, CYP705A5, TRM18, MYB43, AT4G03100, AT5G43910, AT3G60965, IPK2a,
XTH9, AT1G17350, AT3G05770, GSTU9, AT2G37810, RSH2, AT1G60900, AT4G09870, AT5G55290, AT1G75480, AT1G29160, AT3G19320, DAD1, AT4G16540, AT5G50860, AT1G21520, AT2G27500, AT3G54390, AT2G38250, AT2G02260, GGH3, PROPEP4, AT5G34900, AT4G16640, AGL56,
mtHsc70-1, NAD-ME2, AT2G24170, GRF5, AT2G18969, AT5G44578, AT2G29020, PBE1, MAM1, AT1G77880, AT4G20040, AT5G45650, AT2G18323, AT3G04903, AT5G59385, AT5G14035, AT2G10160, AT1G11700, AT5G52070, AT1G36992, AT3G13335, AT2G36695, AT5G18550, SULTR1;3, AT3G28530,
AT5G62865, HB1, AT3G33080, AT3G61420, AT5G29015, AT2G06190, AT1G47280, AT3G01331, AT1G02110, AT2G37030, AT3G62630, AT4G03813, BZR1, AT4G03926, ZW18, AT3G22770, AT1G43667, AT2G02515, SVB, AT1G55200, AT1G12990, AT5G52030, AT2G23720, AT2G25780, AT2G13890,
AT4G02860, AT3G25160, AT1G51930, AT2G26390, AT4G12980, AT3G63240, AT1G67280, AT3G15351, AT5G47660, AT4G00270, AT4G26910, AT2G27590, CAD3, PYL2, AT2G41800, AT5G11350, AT3G28420, AT5G64320, SPL3, AT1G31300, AT1G33930, IDN2, AT2G17460, AT2G10420, UGT75B1,
PLA-I{gamma}1, AT1G14450, CRF10, AT1G22720, AT3G49710, AT5G07940, AT5G22810, BEN1, AT5G42200, AT3G62270, AT2G16900, APT3, SSI2, LBD4, AT5G18525, AT5G05965, AT1G57760, ROP2, AT3G45800, AT5G62240, PDE331, AT4G30780, PEN3, CYP90D1, MIR166c,
AT3G23190, AT5G26730, GH9B1, AT3G33187, AT1G34400, AT1G10095, EICBP.B, RNEE/G, AT3G19055, SDN1, AT5G35660, AT5G49060, CYP78A6, AT3G14260, PUM7, CID7, MBD11, AT4G25610, AT5G64600, AT4G00955, PWD, AT5G05670, AT3G02910, AT1G44542, TET6,
DREB26, AT2G03240, ACO1, AT1G10745, AT5G19485, PPX2, AT1G60095, AT1G05785, NHL25, AT3G63230, AT3G46270, AT4G36660, AT4G14305, AAE17, AT3G56790, AT4G11040, AT3G21940, AT4G36750, TIC, AT2G46670, AT2G25320, AT4G13030, MYB4, MLP165, MYB82,
AT5G53900, AT5G33405, AT4G14740, AT3G50350, MIR319a, AT2G03770, AT3G43870, AT2G30650, AT1G64572, AT4G05370, AT5G15520, AT4G17590, AT1G21350, scpl48, SCAMP3, NUDT8, AT2G25360, PGM, AT2G48090, AT1G50410, MMT, CYP71B20, AT4G06493, AT3G26470, LCR41,
AT1G69250, AT1G62835, SE, AT2G17760, AT2G39870, AT2G35730, AT1G14250, RABC2A, AT5G38840, AGL95, NADK3, HEC1, VOZ1, RLK902, DMR6, TT7, AT1G23530, AT2G35250, AT5G26830, AT5G39450, AT5G07475, AT1G57850, AT3G17580, AMY2, AT5G40690,
AT1G53785, AT4G03610, CLE27, ECT8, YAB2, AT5G45210, AT1G51340, CBSX5, AT5G63490, UBC8, AT1G13930, AT2G38800, AT2G42480, AT5G41180, AT3G42553, AT1G68500, AT3G46810, RALFL3, AT5G57860, AT4G10490, AT1G79120, TH7, AT1G73200, bHLH34, AT3G60260,
AT1G30350, KAC2, MIR169d, PHT1;5, AT1G61320, PP2-B14, PERK10, ZIFL2, AT3G52900, GLTP2, AT2G03410, AT2G38260, AT5G46300, PUB14, AT5G45640, AT5G37732, AT1G44780, AT1G08940, ARF19, AT5G04210, AT4G17660, AT2G29860, ASG1, AT1G58037, AT1G77100,
AT2G15410, AT2G21080, AT5G12850, TCP3, AT1G36020, emb1703, AT1G65370, AT1G72250, AT1G31935, KEA2, SCRM2, AT4G29240, AT5G35050, UMAMIT24, AT1G53380, AT4G07932, MYB55, AT4G07970, PHL1, LINC1, AT2G01023, RHD3, bZIP2, AT2G24513, AT2G05845,
scpl44, AT1G31710, ABCB11, ALC, AT1G36100, AT3G49400, AT2G01410, AT1G05330, AT1G14315, AT1G40078, AT3G05602, AT3G05936, AT1G28305, REP, CRR41, AT2G16450, TCP14, ACR7, SCPL13, AT2G41480, AT1G33790, AT1G74860, AT5G23027, AT2G40290, NRPB3,
RLP18, AT5G46295, AT3G43546, AT1G52211, AMS, AT5G42360, AT2G14930, AT5G50330, AT4G26675, RPK1, AT5G49100, PYK10, AT1G77330, PANK2, SADHU2-1, AT2G07789, AT3G13980, AT5G12460, AT2G26730, AT3G04990, RABA1f, AT2G28315, AT5G06278, AT4G05260, AT5G41550,
AT4G03566, UGP1, AT1G47330, AT2G12325, LSM3B, AT4G28690, AT4G39760, AT5G38170, ABF1, AT2G36500, AT1G06148, AT3G06760, AT5G28260, AT3G51130, BGAL3, UMAMIT35, APY2, HON5, PAB2, AT1G23070, HAT3.1, AT4G10730, AT4G15080, ENGase85B, AGO4,
AT1G28630, AT1G70340, SK8, AT3G26460, TSD2, SDT, AT3G22723, ECT3, AT3G59730, AT1G65220, AT2G20835, AT2G16300, AT5G04840, AT2G23360, AT3G29620, LBD27, TIM9, AT3G03730, FRS3, AT4G04408, AT2G03972, LBA1, AT3G23633, NAP5, AT2G02880,
AT3G01325, AT5G24880, TKPR2, AT4G26550, UBP16, AGP7, RPP27, AT5G01300, FUS3, CBL5, AT2G03750, AT5G07710, AT2G23450, AT1G60640, AT3G02690, AT1G61890, AT5G24680, AT1G75970, AT5G50915, CRK24, AT4G28380, AHP1, AT1G43883, AT5G47070, AT5G24430,
HAK5, AT1G69790, AT4G39580, AT5G39870, AT5G20500, AT1G55615, AT2G07155, AT2G03560, PPC1, AT5G47430, AT3G03060, AT2G21190, AT4G01960, BSL2, TRM27, AT4G23470, AT1G49000, CID8, PHOT1, REF6, VPS20.2, AT3G02490, AT1G48330, AT5G16700, AT5G42210,
AT1G67480, ADT1, AT5G15140, KICP-02, AT4G31740, AT3G30711, TRM17, AT5G39480, AT2G39960, AT5G34925, AT4G26020, IDD2, NRPC2, VAT1, AT5G26233, PRP2, AT4G16444, DCL2, AT5G17440, TAS1A, BETA-OHASE 2, AT1G34420, AT4G18840, AT4G23970, AT2G37100,
AT3G59260, AT1G76240, AT2G04340, AT3G30831, AT2G28750, AT1G17570, AT5G64816, AT5G36300, AT3G20450, CRP4, FMO GS-OX3, AT3G13660, AT5G25102, CYCD5;1, FU, AT1G08032, AT1G62270, AT5G42323, AT5G47050, AT4G05523, THE1, AT4G14615, CESA6, PGSIP1, LSD1,
XTH21, Haspin, AT1G72220, eEF-1Bb1, AT1G10640, AT5G28715, FMO GS-OX5, MPK14, AT1G73820, AT2G10253, ARI12, ATG8E, AT2G14690, AT1G50130, AT1G26190, AT4G19980, AT1G29640, AT5G19340, AT3G32200, AT2G13431, AT2G05410, AT1G63420, GAMMA-VPE, HDG3, AT5G47170,
AT1G05380, BPC5, ABCI8, AT4G03420, AT1G14640, AT1G70790, MBD7, ASP2, PAP26, AT1G23460, AT4G13100, AT4G06525, AT3G30405, AT1G68570, PGM2, AT3G59610, AT5G52390, AT4G08485, AT3G49790, SLK3, AT2G04470, AT2G03910, AT3G02890, AT3G61700, AT5G51680,
AT5G49090, AT2G28130, AT4G19200, FEI1, LPD1, AT3G33163, AT1G24212, AT5G07800, AT3G07500, RD22, DUF2, AT3G20800, AT2G24060, AT3G25795, AT1G53430, AT5G16610, AT1G33340, AT1G04501, ZFP4, AT1G78730, AT2G15420, AT2G12390, AT2G02680, SULTR3;5, PHI-1,
AT1G34660, AT1G55690, AT5G28545, HSL1, AT3G29265, AT3G60710, ATHM2, AT3G62960, AT2G07100, FAB1C, AHL19, AT5G04090, AGL72, AT1G23100, AT5G61990, COL4, AT4G30760, EMB2813, ROC2, AT4G25315, AT1G48610, AT4G26400, AT1G22490, AT1G20180, AT1G17230,
YSL1, UMAMIT22, AT4G08860, AT4G26582, AT3G50380, TSO1, AT3G21215, AT1G71695, AT1G34419, XTH26, AT2G24230, AT3G13600, AT2G02795, CYCA2;3, AT4G31350, AT1G68552, AT5G37930, AT2G26680, PP2A, AT1G53360, AT1G68950, AT5G14030, AT2G13190, AT2G45126, emb1138,
ST4C, TRM21, AT2G31480, AT4G03440, CKL13, AT5G09720, AT5G19729, AT3G49115, AT5G55550, NAC038, SEU, AT4G18950, AT3G22290, RUL1, AT1G77940, SPI, FAS2, AT5G28280, CYP96A15, AT1G28580, AT2G04795, AT4G22170, AT1G43675, AT5G57610, AT1G70860,
MUG1, AT2G17320, AT2G02700, AT5G22620, CRK38, AT2G44090, AT3G30216, CSDP1, AT5G37250, ATL5, AT3G46480, CYSD1, AT1G32820, AT5G35111, APG9, AT2G26690, AT1G70500, AT2G16905, AT5G12360, AT2G42760, AT3G05470, CRK1, AT2G19780, AT5G28885, ORTHL,
AtMT4a, SUVR5, AT1G47380, AT3G28810, AT5G51105, ARO1, AT4G24050, CRK11, WOX12, SOS4, GSTU26, TIC21, NSP1, AT3G01300, AT4G29100, AT2G07521, PUB12, AT3G07290, AT1G22882, AT3G50665, BGAL9, AT5G60270, AT4G21065, AT5G51780, AT4G01505,
ABCC3, AT1G26090, AT2G19060, COPT1, MAC5C, AT1G75200, AT4G19191, AT1G29320, AT3G22100, AT4G08692, MYB27, AT2G05750, AT2G24560, AT3G21360, AT3G09385, AT5G11410, AT1G53625, ZFP2, AT4G24590, AT1G30320, AT1G09470, AT5G49840, AT3G23090, AT1G17495, AT3G52285,
AT1G63410, TAS3b, SPL4, GBF2, AT2G47560, VPS26B, AT1G09710, TRFL7, AT2G35612, AT2G38780, VPS37-1, AT5G51800, AT3G22142, RIK, BSL1, tny, AT5G52990, PKR2, RGL1, IBS1, AT2G37555, AT4G05030, NAP1;2, IDD1, LSH10,
AT1G78880, OVA2, NRPB8A, AT3G01930, AT1G35450, AT5G02910, AT1G62850, HVA22D, AT5G53240, AT3G26605, AT2G28390, AT1G19690, AT5G41300, ATSYP24, AT5G28000, AT4G25870, AT1G09880, AT5G14790, LTI78, IDD14, AT1G76405, AT2G32280, AT1G32780, CASP3, AT3G43572,
AT2G41980, CIB22, AT2G11626, AT1G59790, AT5G07020, AT5G63905, AT1G78890, GCH, AT1G49610, AT3G16190, AT5G07215, AT1G70220, PP2-A11, AT1G12120, AT1G58090, AT3G26750, AT1G19830, HA1, AT1G61730, AT4G08347, AT2G02610, EMB2296, GXM3, AT1G32730, AT5G04120,
AT1G20640, RLK1, UBC31, TSM1, AT2G30890, AT2G03570, AT1G60750, AT5G26260, AT3G11773, NTMC2T6.2, AT2G35360, RSL1, AT2G32235, AT5G15070, AT1G33910, AT1G66890, AT4G39404, AT5G28160, AT3G18300, AT4G02800, GUS3, AT1G44990, AT4G32870, AT1G50630, AT4G06548,
AT3G27027, OXP1, TRFL5, AT5G09770, AT2G40995, BAM1, AT1G57550, HERK1, CVP2, AT3G52700, AT4G27657, ABCB1, AT1G21500, PRL1, AT1G43575, AT5G26262, TPS2, MES9, SMAP1, SKS6, PAO2, AT5G13620, NAC057, SHM7, THO1,
MIPS3, AT3G57880, AGP12, AT5G09460, AT4G18596, SDE5, AT5G22870, AT3G28580, AT3G30147, GS2, AT1G23000, AT4G32020, AT3G05900, AT1G34320, NUDT18, HVA22E, RHL1, AT1G70110, AT5G27603, AT5G61590, AT4G13500, AGO10, CUL2, GAUT12, AT4G40011,
AT2G38920, AT3G27570, UKL3, AT3G15040, TUB2, CYCB3;1, AT5G10560, KUP11, CYP77B1, AT2G38100, SAP7, MIR852, AT1G80230, AT1G43665, AT1G76280, AT5G04885, AGO2, APC8, bHLH39, AT1G77540, LDL3, AT4G37850, AT3G16220, AT3G24929, AT4G16165,
AT2G44200, AT1G27860, AT1G24010, AT5G56730, AT4G16162, AT1G50750, AT2G05645, AT1G30070, AT2G16660, AT3G04840, AT4G38860, RCI2B, XTH4, NUDT17, AT1G06450, AT2G33510, AT3G30580, AT1G23149, AT4G07330, AT3G05685, U2.3, AT1G11070, AT3G30837, AT3G59430, CF9,
CAF2, AT4G13505, AHP4, BGLU28, BGLU15, AT4G16580, MKS1, AT4G20770, AT1G20400, DGK2, AT1G65541, AT1G69020, AT5G33280, CYP72A8, AT4G07408, PPC2, AT5G17460, LAX1, AT2G45390, AT1G09200, GPAT1, CER2, AT1G63960, OEP16-3, AT1G31270,
AT1G27430, AT2G12880, AT3G42245, ATHM3, CEF, AT5G06180, ARPC4, AT4G32470, AT4G06636, AT1G53050, COBL2, CXE17, AT5G14900, EDA2, AT5G47510, AT5G55980, AT1G36763, AT5G12010, AT4G31010, bZIP3, AT5G53990, AT3G50010, CXE12, SCPL9, AT5G39850,
CYCT1;1, AT1G36380, AT2G24735, AT1G34360, RPL12-B, AT2G20690, AT5G51300, ATL63, AT1G58602, AT3G48209, AT3G07120, AO1, NPQ7, AT3G27410, HA6, AT5G44170, AT5G41401, ZCF37, AT4G31240, AT3G46250, AT4G27840, LAX3, AT4G07540, AT4G06619, UGT78D3,
ZCF125, AT3G10930, AT5G35935, AT4G27340, ABCC5, AT2G14835, AT2G47830, AT1G54010, TPR16, AT2G34200, AT5G42677, SMC2, AT5G16200, SUVH3, MNS1, AT2G15760, KNAT1, AT4G27745, AT1G33600, UBC33, NAC049, AT5G07152, AT2G34510, AT4G27020, AT4G18500,
AT1G70250, AT5G28927, PMDH1, FRD3, AT3G03776, AT1G41855, AT2G39240, AT5G09840, BAT5, TOM20-3, AT2G15017, ZFN1, AT3G58060, AT4G10890, AT1G28190, AT4G02620, AGL48, AT4G19970, MTO1, AT4G22720, AT4G12830, AT4G23580, AT3G04350, AT3G43490, AT2G31930,
AT5G61120, AT4G06474, AT5G19060, AT1G26730, SULTR3;1, AT5G51740, AT1G68490, AT1G21835, ALY1, AT1G21150, AT1G11175, AT2G35637, AT1G71015, AT3G45460, AT4G37090, AT2G13150, AT2G24030, AT1G31163, AT3G48235, RIC3, AT5G46115, AT2G32110, AT4G15715, AT4G39200, NEK3,
CPK20, AT1G21160, AT3G24150, MC9, AT4G17505, AT2G42170, AT1G43997, AT5G22860, AT5G44260, RALFL4, HTB2, YUC3, NRT1.8, AT5G10890, AT4G21660, AT4G18070, ASHH1, AT3G04590, AT3G01270, AT2G25650, GASA6, BPA1, ETO1, AT3G56540, AT1G51910,
FBA4, AT4G08460, CCR1, NAC046, ABCI20, AT2G22620, RAP2.10, AT5G43415, WRKY20, AT5G22600, MAC3A, AT5G42660, FRO4, AT5G07580, AT5G64343, NAC101, AT2G16840, TUBG1, AT1G78060, ATTPPA, AT1G48970, AT1G43120, UMAMIT21, AT2G03935, FLA13,
AT-P4H-1, AT4G08490, AT3G08030, AGP23, CYP71B21, AT1G19715, NAC097, AT3G09360, AT3G58000, AT4G10650, AT3G33205, AT2G06973, AT3G21310, FMA, AT1G75730, MYB69, AT5G29075, AT2G05600, AT5G63135, AT4G12917, AT4G32190, XRCC4, AT3G59230, AT2G07212, AT1G74820,
XLG1, AT2G23672, AT3G25290, AT4G36520, AT2G20320, AT5G28465, AT3G11830, GH3.9, AT1G04425, RGD3, AT1G10660, MPPalpha, AT5G23400, AT2G14290, AT4G33110, AT5G67040, AT4G10370, AT5G13225, AT3G52620, AT4G19740, SR1, AT2G18162, AT5G42965, AT1G28510, AT2G28401,
AT2G36520, CXE5, AT1G07750, AT4G20190, AT1G12805, TSF, AT1G29100, AT3G20885, AT1G50080, UVR3, ARAC9, AT2G10300, AT3G60170, AT5G65340, PAL1, TOM22-V, MIR168b, AT5G45500, WIH2, AT4G33160, WLIM2b, AT4G20970, AT3G55240, AT3G43832, AT1G16520,
AT5G05190, SAB, AT1G47570, AT1G48890, AT5G15790, AT4G27240, RR16, AT1G67270, AT5G39865, VLN4, PEPKR1, CDT1B, SUT2, AT5G36937, AT5G12420, MOL1, AT2G31550, MYB61, AT4G22592, GIL1, AT4G14743, AT1G44010, LCR62, ABCB12, AT5G58495,
SPT16, TIM17-2, AT2G12646, AT5G06790, Hsp70-2, AT2G03505, AT1G31319, AT5G53770, TRFL8, AT2G31990, TPL, AT3G16350, AT5G32825, ASY3, AT5G01880, AT3G15330, NAPRT1, PIP5K2, NIP2;1, QWRF4, AT2G44760, AT1G74750, AT5G46270, AT5G06360, AT3G15430,
AT5G48500, RS40, AT3G63050, AT5G42830, AT2G31625, AT4G13120, AP19, AT1G14345, AT1G77992, OTS2, AT4G08945, GTE7, AT1G68710, AT3G28690, AT3G54550, AT5G15400, AT1G35370, AT4G08450, NIP6;1, AT1G31750, AT3G10330, FRS4, PYE, ZPR3, AT1G73950,
GLR2.3, AT2G05087, NF-YC5, SGA2, NRAMP3, KCS13, AT5G05657, AT3G57600, VPS28-1, AT1G63470, AT5G30390, AT1G06550, BIK1, AT5G51795, emb2184, AT5G36223, GLR2.8, AT3G21770, GEK1, AT1G35890, KUF1, EXT12, MRL7, AT3G22970, AGL86,
ATE1, EPC1, AT5G35356, AT5G10020, SCPL19, AT1G30250, AT1G31490, AT2G40400, MAP3KA, AT1G19430, PRXCA, AT1G45030, AT2G40760, AT3G13700, AT3G44100, AT2G45300, AT5G58950, SP1L2, AT5G03140, AT1G10780, GDPD3, AT5G01732, AT2G01820, AT3G24490, AT5G24130,
AT4G11400, AT1G56030, AT1G16680, FRUCT5, AT2G10590, AT2G18560, MYB58, AT3G11402, OVA9, GPT2, SPA4, SSL3, AT1G80200, AT2G01008, AT3G29580, AT1G29357, AT1G21400, AT2G03790, VPS35C, AT3G59580, AT5G66658, AT2G05647, AT4G03063, TDR1, MGT7,
AT3G44080, AT1G64385, AT5G22730, AT1G25390, MDAR6, AT4G22280, LPR1, AT1G58050, AT2G30020, MYB13, ATB' DELTA, AT3G61790, AT4G07031, AT3G53611, AT3G57450, AT4G08640, AT3G62580, LURE1.3, AT3G42431, AT1G66900, AT3G06610, AT1G63570, AT5G14700, AT3G61111, AT4G19550,
AT1G50060, NCLPP7, ILP1, HDG1, AT5G38020, PLC8, AT1G21327, AT5G20700, AT1G66720, UGT74F1, AT5G35860, chx28, AT4G27050, SUC2, AGL16, AT2G03740, AT1G80870, PUB43, SCRL14, AMY3, AT4G08690, AT5G11870, AT5G61680, AT4G11440, AT2G40233,
AT2G27402, AT4G17587, AT5G60400, SIG2, PP2-A5, LAC2, HAT1, AT3G48420, WRKY74, MSL5, ABCG6, APT4, AT2G16955, AT5G41050, TPS03, AT3G23350, AT4G16180, AT1G61240, AT5G40040, WRKY54, AT2G35170, AT5G41310, AT3G26910, AT3G12050, AT5G64855,
ckl5, AT2G01220, RTFL6, PRS2, GRF6, AT3G01660, AT3G01750, AT4G38370, AT4G33130, PP2-A12, APA1, ELO3, 4CL2, AT1G48180, AT2G07420, DDF1, NAC032, CYCD3;3, AT2G30740, OXS3, AT1G23700, TRM28, AT5G17590, AT4G26490, HIK,
EME1B, AT5G16210, AT1G29560, bZIP7, AT3G50320, AT5G22340, AT3G61160, AT4G01020, MIR393b, RAP, AT1G57777, SLY2, SPL15, AT2G13730, AT4G04635, AT5G12450, AT4G24015, AT4G15590, AT2G04790, nMAT1, AT3G50540, AT3G12100, AT1G27050, AT1G73630, AT4G31000,
AT4G22513, GDAP1, ORC5, RGTB2, AT3G12965, AT4G14900, AT2G05765, AT3G03580, AT5G07490, AGP1, AT2G43700, ACT1, PYL4, AT4G07940, WPP2, AT4G22212, AT5G64190, AT1G07470, AT1G48745, AT1G33420, AT4G15953, AT3G49270, AT5G35340, AT2G21895, AT1G72510,
GDPD5, LpxD2, AT2G42955, NAC105, NIMIN-2, NET1A, AT1G53070, XTH15, NRPE7, CLE20, AT4G35840, AT3G46360, AT2G40530, AT2G17990, AT4G34540, LCR35, AT2G30620, ZIF1, AT2G06140, AT5G58110, AT1G22160, AT2G26450, AT1G43300, CLE1, AL6,
AT4G34170, AT2G21250, AT5G15270, AGL62, AT3G61960, MAML-4, AT3G49300, AT4G15260, AGO1, AT5G39532, AT5G66800, AT5G11090, AT1G75900, MIR447a, AT4G29030, PUM10, AT3G55430, KCS5, GPDHp, CAND1, BSU1, AT1G22480, AT3G25590, SRP2, AT1G74940,
Phox1, AT5G27970, AT5G32702, AT1G51870, AT1G67650, AT5G37080, RTE1, IRX9, AT2G06095, AT3G33572, AT5G35930, AT3G15650, ZR3, AT3G14360, PIP5K9, AT5G40000, AT3G62336, AT1G76830, CYSD2, AT3G59640, BLH5, AT5G62580, ALE1, AT5G02570, VPS15,
ATHB13, ERD5, ARGAH1, BSK10, AT5G43535, AT4G28100, RSH1, AT4G40080, AT2G22510, AT3G22540, SCN1, AT5G44760, PAKRP1, AT2G47200, AT1G64890, AT4G10140, SDR1, AT3G11250, AT4G15660, AT2G25590, AT2G23945, AZI1, AT1G72920, AT3G45851, AT5G14520,
AT3G21540, SWEET1, AT1G80750, AT3G50050, AT5G56745, PIRL5, AT5G53440, PDLP3, AT1G59722, OTP43, AT2G24761, AT1G36960, TFL1, AT5G01970, RL6, AT4G39970, FACT, AT5G54460, AT5G47435, CCD7, AT5G19970, AT5G34431, AT2G44660, AT5G05310, MNS3,
AT1G16810, AT4G34800, AT5G26250, AT5G53800, AT2G28270, AT5G66430, AT1G27560, IDD4, CKL6, AT2G19210, AT1G13470, CLE6, AT3G05340, AT1G13390, AT3G42148, AT5G62350, AR401, AT1G55365, AT2G14790, CYP79A3P, AT1G29785, AT1G04985, AT2G07362, AT5G01050, AT1G55700,
AT2G44600, GGT1, NAP1;1, RMA2, AT3G29075, AT1G50950, AT5G39880, BBX31, AT3G62380, AT4G25885, AT5G03250, AT5G15815, NRPB7, AT1G29715, AT5G12220, AT1G32860, PYL13, ALPHA-SNAP1, AT4G17780, MIR172c, AT5G43196, AT3G44840, DCL3, WRKY59, ABCG16,
AT1G44000, MGP, AT5G62610, AT1G77460, AT4G09070, YSL7, SDH8, CYCH;1, AT1G30780, CRK8, AT5G25305, AT5G35526, AT2G16592, NF-YB8, YUC2, AT3G25719, TET3, AT2G28570, AT4G07675, AT3G24450, PFN2, NPC6, ZAC, AT1G58070, AT4G25070,
CSLA14, AT3G45400, AT1G67350, CHIA, AT5G19740, AT3G54130, AT1G37036, AT3G61690, AT2G14060, OCT1, AT5G37750, VPS24.1, AT4G32920, AT5G16280, AT3G45680, EMB2758, AT1G36660, GER3, AT5G08139, AT5G23955, AT2G26780, WRKY17, AT1G27690, RPL5B, AT5G51812,
AT5G24690, GAE1, AT5G08670, AT2G30780, AT1G43624, ABF2, AT1G43387, ADF9, LBD15, AT1G28400, AT5G60330, BI1, AT5G51260, AT1G70581, SVL5, PME61, AT3G48515, UCH3, TTG1, BGLU1, VLN1, AT3G52710, WRKY25, PIRL1, CYP94C1,
SHB1, AT3G22010, AT2G40500, AT4G39280, NHX3, LBO1, AT2G18410, AT2G21530, AT5G37360, AT3G19530, AT3G07300, AT1G51830, PGIP1, AT2G34020, ARI6, CESA5, PUM4, AT1G63060, AT3G32387, AT5G22070, AGL77, EDR2, LECRKA4.2, AT1G02990, PP2-A7,
KAC1, NHX8, PFK5, CSLG2, AT2G20635, AT3G25573, AT1G13230, AT1G47705, ARR4, MYB102, AT3G22910, YSL8, SAT32, AT1G15130, LCR25, AT1G60995, AT1G73660, DOF2, POLGAMMA2, AT1G69300, MLH1, EXPA22, AT5G55380, YUC5, SYP81,
AT4G19930, AT3G32400, AT2G12870, AT5G55896, AT4G08090, AT5G43035, GIK, AT2G05560, AT2G05230, ABCG1, HXK3, FIB4, GRP3S, AT5G23760, HAM1, AT1G33200, ARI5, GUT1, AT1G22110, AT1G59630, AT1G54700, AT3G10120, CRF2, AT4G32760, AT4G24565,
MAB1, AT2G28200, AT5G56430, DGK5, AT2G17880, AT1G64050, AT3G16960, AT4G36230, RHA1, AT1G56660, AT4G06752, AT3G32917, AT3G01860, AT3G29255, AT2G41990, AT4G12490, AT1G08410, AT3G55290, AT5G46580, AT4G20340, EDA31, PP2-B5, AT1G61360, AT2G38240, AT2G46308,
AT3G60610, AT3G62040, ATCTH, AT2G16420, GATA3, BXL1, RABG3E, AT3G42160, AT4G04972, AT3G25260, AT3G29077, NF-YA5, AT3G02360, LON4, AT1G11730, MMD1, RING, AT2G02835, AT1G62045, AT4G14548, AGL65, AT5G11750, DD18, AN3, AT5G09800,
AT2G13900, AT1G36880, AT4G03370, scpl22, RAD51C, AT1G12230, AT1G20220, AT5G23970, MPK15, AT5G17730, AT2G47150, PERK5, AT1G77150, AT5G20860, AT1G63720, AT3G20030, AT5G34560, SAUR36, AT1G21320, AT1G59550, GT18, YUC8, AT2G25950, AT3G12840, AT2G30820,
AT2G34540, AT3G54570, SEC, MIR156a, PPa5, PHT1;6, AT5G35796, AT2G20298, AT3G19035, DJ1F, AT5G04860, DXPS1, AT3G47240, AT4G29090, AT1G36320, TCH2, AT2G40110, AT2G45720, CAP1, HEN2, BAP2, WOX2, AT5G25500, GA2OX2, AT5G07400,
MRH2, AT5G25200, AT4G09540, AT2G31590, AT1G52610, AT3G60286, PFT1, AT2G42350, AT3G08930, EIF4A1, AT2G21905, AT3G16840, PCR1, AT3G18770, AT5G06020, PUM11, AT4G37080, AT3G15480, AT1G73066, AT2G06822, AT1G27595, AT1G42430, AT4G19060, GLIP4, AT5G08500,
AT1G10750, AT4G21310, AT2G04650, AT5G40290, AT1G44382, AT2G46375, TUB8, AT3G28960, AT3G62190, AT1G31355, AT3G12210, AT1G09660, AT3G07280, AT2G07210, GEX1, AT1G63010, MAA3, SCL1, AT1G08310, CID10, EMB1467, AT2G45590, AT3G11560, AT2G33000, CIP1,
AT1G27240, AT5G54300, MLO6, AT1G11670, AT3G15720, AT1G05120, SK13, AT3G29680, AT5G05570, AT4G38780, GAE6, AT1G01500, AT1G11120, AT2G32200, AT2G42730, AT3G04550, AT3G08020, DCP5, BAG1, AT1G02470, AT2G27520, NF-YB3, AT3G58050, AT5G26692, GPX5,
AT2G21690, EIR1, IQD16, CDS2, AT3G07950, MIR822, AT2G24040, AT5G62800, AT2G17930, ECHIA, AT5G59020, AT5G64650, AT4G02100, AT5G21910, BRXL1, AT5G28635, MTACP-1, PHYC, TOC159, AT4G12140, AT5G44585, AT3G44274, AT1G10890, AT1G15330, AT3G46280,
TT1, PAE1, LBD8, YAK1, RDUF2, AT1G20820, AT3G02120, NCED3, EMB2763, AT1G65342, NCED9, AT1G80120, AT1G16790, AT3G42660, AT1G10220, AT2G41810, AT3G10015, HIPP27, AT5G16030, CRK3, DIN4, CLE14, AT3G17998, AT3G17940, AT3G16180,
bZIP, AT2G40020, AT5G38260, AT4G15690, AT5G50345, AT3G56430, AT1G63295, NF-YA3, GYRB2, XTH11, AT4G35910, AT1G24000, AT2G16367, UBC22, GSO1, AT4G11990, AT2G07530, AT2G31141, UGT78D2, AT2G38600, AT1G09812, RTL1, AT3G55060, RHB1A, SAG29,
EDA12, AT1G06890, AT3G05940, AT3G04470, SNOR105, AT3G42472, AT5G09462, AT3G27950, RLP52, AT2G34135, AT1G02630, AT1G04570, AT3G61560, AT5G12410, AT3G44090, AT1G47390, EXPA6, AT5G20950, AT3G13760, ChiC, AT2G01913, DOT5, AT1G28070, AT1G68630, AT1G70380,
GN, PRS, TAA1, AT3G20760, AT1G76140, CYP98A9, AT5G05880, AT1G07040, AT3G58590, AT4G13965, AT4G08170, AT3G43170, AT3G22570, AT1G23990, RUXF, AT3G06330, BLH3, WRNEXO, AT4G21970, AT3G16270, BFT, AIR12, AT3G11310, AT4G33740, AT5G22440,
BBX13, AT4G15670, AT1G73390, AT5G53840, AT4G00305, AT4G34280, CLE25, CLE9, AT4G36850, AT4G01610, AT5G53090, AT5G14090, AT5G23405, AT3G11500, ACLB-1, GT2, OBP3, AT2G44581, STK, AT2G37750, WRKY36, SS3, AT2G21220, AT1G61353, AT5G28897,
AT3G22961, AT5G51560, MYB6, AT4G10630, AT1G50880, ACR10, AT1G79740, AT3G15090, AT1G43810, AT1G48230, EFR, AT3G21710, AT4G38480, CSLC5, AT1G35790, AT5G28463, AT1G37867, CLE8, AT3G24640, AT4G02160, AT2G45780, AT4G36550, AT2G46380, AT2G22210, LIS,
AT3G01322, AT1G31150, AT4G01650, LACS9, MIOX5, AT2G21010, AUG2, AT1G03820, CMPG1, SEC1A, AT3G50180, AT5G67200, AT5G42430, AT5G30428, CNX1, AT1G05577, ASG8, AT2G43740, AT4G20980, AT3G30640, HSP18.2, iqd32, AT3G49150, AT4G14746, AHP3,
AT1G74730, AT1G21480, AT2G40480, AT2G27389, NAC036, PYL1, AT3G09970, SMT2, AT1G62530, TCP4, AT2G22750, SCPL7, WRR4, PUR ALPHA-1, AT2G19582, FAC1, PLIM2b, AT5G16330, AT5G02930, AT5G07260, MKK3, E2F3, AT4G17940, AT5G20736, AT5G06480,
AT1G14130, TOM7-2, AT5G60750, U3B, AT5G08350, AT4G28410, SRF6, ATPK7, AT5G17720, SON1, AT5G66770, RBP47C, AT5G37860, GSTF11, LRR XI-23, AT5G34945, AT5G46680, AT2G20620, CYCT1;2, AT1G55210, CYP96A1, AT3G46860, AT3G26950, AT1G72870, NF-YC11,
AT1G70080, AT4G18815, UTR6, AT3G02510, AT3G17261, AT4G39795, AT3G57820, bZIP1, MES16, AT5G22390, AT3G60670, AT5G44660, AT2G26490, AT3G59765, AT5G42560, AT2G35970, AT5G10750, GSL1, AT1G33300, AT1G09500, AT2G19360, LOG5, GLR2.4, AUL1, MYB100,
SAR1, AT5G14710, XRN4, PHS2, FT, AT5G14370, AT2G36650, AT3G48770, SYN2, AT3G15350, ITN1, AT1G51720, AT3G32130, AT4G24840, AT1G48650, AT1G36290, AT2G11600, AT3G11180, LON2, AT4G01780, AT2G05930, AT4G14622, AT5G53588, AT5G03610, MIR167c,
AT1G58400, AT4G03816, NUFIP, AT5G34960, AT5G05010, AT5G54090, MTA, TL29, AT2G41233, AT1G56460, AT3G42545, AUF2, IAA18, BUD2, AT5G47060, AT5G42680, AT1G05220, MYB305, AT5G39110, AT1G12440, ZF14, NDA2, AT3G15518, AT5G04650, AT5G23490,
AT1G52820, AT2G40860, AT1G67238, AT5G35830, AT3G41979, AT1G12423, TBP1, ALDH2C4, AT4G10680, AT1G10300, NPY5, NST1, AT1G69480, AT4G35733, AT1G26799, AT2G41451, AT3G31367, OFP7, AT1G69950, AT1G43010, AT5G65600, CRK2, LDOX, AT5G15120, AXR3,
AT5G03510, AT5G66370, AT5G35910, AT5G57330, CYP71A24, AT1G23910, AT3G56390, BRCA2(IV), GLP6, AT2G35070, AT1G37037, CCoAOMT1, AT3G10970, AT5G25360, AT1G61840, AT4G08340, AT4G03570, CYP707A3, AT1G17080, CBSX6, LCR8, AT1G36040, AT3G61820, AT2G43445, AT1G09480,
AT1G44830, TIP3;1, OBP1, AT1G38416, AT3G59070, LUH, CLUB, AT4G26600, UMAMIT19, AT4G14301, AT1G73020, AT5G03345, AT5G52430, GolS6, AT1G17940, GH9A4, MIR164b, AT2G31345, AT1G57906, AAS, PCR2, KCS4, AT4G14368, AT4G14819, AT5G47400
